# glycoprotein biosynthetic process

Organism: Danio rerio
Source: Gene Ontology annotations
Aspect: biological process
Evidence codes: IBA biological aspect of ancestor; IEA electronic annotation; IMP mutant phenotype; ISS sequence or structural similarity

The chemical reactions and pathways resulting in the formation of glycoproteins, a protein that contains covalently bound glycose (i.e. monosaccharide) residues; the glycose occurs most commonly as oligosaccharide or fairly small polysaccharide but occasionally as monosaccharide.

Genes annotated directly (8):
- large1 (LARGE xylosyl- and glucuronyltransferase 1): involved in, ISS
- nus1 (NUS1 dehydrodolichyl diphosphate synthase subunit): involved in, IBA
- b3galnt2 (beta-1,3-N-acetylgalactosaminyltransferase 2): acts upstream of or within, IMP PMID:23453667 | involved in, IMP PMID:23453667; IEA
- mgat4b (alpha-1,3-mannosyl-glycoprotein 4-beta-N-acetylglucosaminyltransferase B): involved in, ISS
- gmppb (GDP-mannose pyrophosphorylase B): acts upstream of or within, IMP PMID:23768512 | involved in, IBA
- b4galt5 (beta-1,4-galactosyltransferase 5): involved in, ISS; IBA
- b4gat1 (beta-1,4-glucuronyltransferase 1): acts upstream of or within, IMP PMID:23359570 | involved in, IEA
- large2 (LARGE xylosyl- and glucuronyltransferase 2): acts upstream of or within, ISS PMID:15958417

Genes annotated directly: involved in, IEA (62):
- fut9b.2 (fucosyltransferase 9b, tandem duplicate 2)
- st6galnac2 (ST6 (alpha-N-acetyl-neuraminyl-2,3-beta-galactosyl-1,3)-N-acetylgalactosaminide alpha-2,6-sialyltransferase 2)
- b3gnt3.2 (UDP-GlcNAc:betaGal beta-1,3-N-acetylglucosaminyltransferase 3, tendem duplicate 2)
- fut9b.1 (fucosyltransferase 9b, tandem duplicate 1)
- b3gnt3.3 (UDP-GlcNAc:betaGal beta-1,3-N-acetylglucosaminyltransferase 3, tandem duplicate 3)
- b4galt4 (beta-1,4-galactosyltransferase 4)
- b3gnt2b (UDP-GlcNAc:betaGal beta-1,3-N-acetylglucosaminyltransferase 2b)
- fut9b.3 (fucosyltransferase 9b, tandem duplicate 3)
- b3gnt3.1 (UDP-GlcNAc:betaGal beta-1,3-N-acetylglucosaminyltransferase 3, tandem duplicate 1)
- extl3 (exostosin like glycosyltransferase 3)
- zmp:0000001132 (zmp:0000001132)
- uggt2 (UDP-glucose glycoprotein glucosyltransferase 2)
- mgat1b (alpha-1,3-mannosyl-glycoprotein 2-beta-N-acetylglucosaminyltransferase b)
- st6galnac5b (ST6 (alpha-N-acetyl-neuraminyl-2,3-beta-galactosyl-1,3)-N-acetylgalactosaminide alpha-2,6-sialyltransferase 5b)
- dpm3 (dolichyl-phosphate mannosyltransferase subunit 3, regulatory)
- uggt1 (UDP-glucose glycoprotein glucosyltransferase 1)
- st8sia7.1 (ST8 alpha-N-acetyl-neuraminide alpha-2,8-sialyltransferase 7.1)
- b3galt1a (beta-1,3-galactosyltransferase 1a)
- ext2 (exostosin glycosyltransferase 2)
- pomgnt1 (protein O-linked mannose N-acetylglucosaminyltransferase 1 (beta 1,2-))
- b3gnt9 (UDP-GlcNAc:betaGal beta-1,3-N-acetylglucosaminyltransferase 9)
- b3galt10.2
- pofut4 (protein O-fucosyltransferase 4)
- fut7 (fucosyltransferase 7 (alpha (1,3) fucosyltransferase))
- st6gal1 (ST6 beta-galactosamide alpha-2,6-sialyltranferase 1)
- st8sia7.2 (ST8 alpha-N-acetyl-neuraminide alpha-2,8-sialyltransferase 7.2)
- fut9b.6 (fucosyltransferase 9b, tandem duplicate 6)
- pofut3 (protein O-fucosyltransferase 3)
- fut8b (fucosyltransferase 8b (alpha (1,6) fucosyltransferase))
- im:7160088 (im:7160088)
- ext1b (exostosin glycosyltransferase 1b)
- b4galt3 (beta-1,4-galactosyltransferase 3)
- st6galnac5a (ST6 (alpha-N-acetyl-neuraminyl-2,3-beta-galactosyl-1,3)-N-acetylgalactosaminide alpha-2,6-sialyltransferase 5a)
- b3gnt2a (UDP-GlcNAc:betaGal beta-1,3-N-acetylglucosaminyltransferase 2a)
- b4galt2 (beta-1,4-galactosyltransferase 2)
- b3gnt2l (UDP-GlcNAc:betaGal beta-1,3-N-acetylglucosaminyltransferase 2, like)
- alg2 (ALG2 alpha-1,3/1,6-mannosyltransferase)
- fut8a (fucosyltransferase 8a (alpha (1,6) fucosyltransferase))
- ext1a (exostosin glycosyltransferase 1a)
- ft2 (alpha(1,3)fucosyltransferase gene 2)
- st8sia1 (ST8 alpha-N-acetyl-neuraminide alpha-2,8-sialyltransferase 1)
- mgat1a (alpha-1,3-mannosyl-glycoprotein 2-beta-N-acetylglucosaminyltransferase a)
- b3gnt5b (UDP-GlcNAc:betaGal beta-1,3-N-acetylglucosaminyltransferase 5b)
- st6galnac6 (ST6 (alpha-N-acetyl-neuraminyl-2,3-beta-galactosyl-1,3)-N-acetylgalactosaminide alpha-2,6-sialyltransferase 6)
- ext1c (exostoses (multiple) 1c)
- si:ch1073-440p11.2 (si:ch1073-440p11.2)
- ostc (oligosaccharyltransferase complex subunit)
- stt3b (STT3 oligosaccharyltransferase complex catalytic subunit B)
- st8sia6 (ST8 alpha-N-acetyl-neuraminide alpha-2,8-sialyltransferase 6)
- st8sia5 (ST8 alpha-N-acetyl-neuraminide alpha-2,8-sialyltransferase 5)
- st6gal2a (ST6 beta-galactosamide alpha-2,6-sialyltranferase 2a)
- ft1 (alpha(1,3)fucosyltransferase gene 1)
- b3gnt5a (UDP-GlcNAc:betaGal beta-1,3-N-acetylglucosaminyltransferase 5a)
- si:dkey-175m17.6 (si:dkey-175m17.6)
- si:dkey-160o24.3 (si:dkey-160o24.3)
- st6galnac (ST6 (alpha-N-acetyl-neuraminyl-2,3-beta-galactosyl-1,3)-N-acetylgalactosaminide alpha-2,6-sialyltransferase)
- crppa (CDP-L-ribitol pyrophosphorylase A)
- fut9b.5 (fucosyltransferase 9b, tandem duplicate 5)
- si:dkey-199f5.8 (si:dkey-199f5.8)
- c1galt1a (core 1 synthase, glycoprotein-N-acetylgalactosamine 3-beta-galactosyltransferase 1a)
- b4galt7 (beta-1,4-galactosyltransferase 7)
- b3galt4 (beta-1,3-galactosyltransferase 4)

Genes annotated directly: involved in, IEA; IBA (6):
st3gal3a, st3gal1l, st3gal3b, st3gal2, st6galnac1.1, st3gal1

Further genes annotated to more specific terms (91):
poglut2 fam20b ndst1b xxylt1 c1galt1c1 galnt17 chpfb man2a1 csgalnact2 hs2st1b ndst1a galnt8b.1 b3gat3 rxylt1 pomt2 galnt11 glceb ganaba alk uxs1 ganabb csgalnact1a chst3a hs6st1a ost4
galnt8a.1 pmm1 pomk hs6st1b galnt14 chpf2 magt1 chst13 ogt.2 galnt1 tmtc3 rft1 pomt1 chst11 hs6st2 man2a2 chst12a galnt2 pomgnt2 entpd5a chst12b.3 trappc11 engase hs6st3b cant1b
hs6st3a tmtc4 chst12b.5 hs3st1 rpn2 chst12b.4 galnt13 ganc galntl6 galnt12 ddost galnt8b.2 galnt9 si:ch73-91k6.2 galnt16 ndst2a tmtc1 chst10 chpfa prkcsh alg6 zgc:92907 hs3st1l1 alg10 gxylt1a
gxylt1b zgc:101663 alg11 b3gat1a galnt3 galnt18b fcsk galnt10 gnptab alg9 xylt2 pxylp1 srd5a3 pofut1 chst7 galnt7

Identifier: GO:0009101
Synonyms: glycoprotein anabolism; glycoprotein biosynthesis; glycoprotein formation; glycoprotein synthesis
Parent terms: is a macromolecule biosynthetic process; is a glycoprotein metabolic process; is a carbohydrate derivative biosynthetic process
Child terms with annotated genes: protein N-linked glycosylation (41); N-glycan processing (17); protein O-linked glycosylation (72); proteoglycan biosynthetic process (40)
